PMC9170821-JCMM-26-3183-s001.xlsx-Oligo DAPI ERG VaDadj Vs NC-Gene ERG
Homo sapiens, Enrichr library Rummagene transcription factors

Study: PMC9170821
Set type: gene sets mined from supplementary tables of open-access papers
Resource: https://rummagene.com/

Genes (555):
CTNNA3, DYNLRB1, NUPR1, NDRG2, OSBPL1A, FOS, RUVBL2, NAALADL2, DCAF5, JUN, USP32, IL17RB, ETV6, KCNAB1, NDFIP1, PRMT2, CACYBP, NUDC, FAM124A, DAAM2, MKNK2, LRP4, BOK, SNX3, EEIG1,
ANP32A, SNCA, ITPK1, DNAJA1, USPL1, EIF2S2, FXR1, HECW2, NKX6-2, SETD5, RPLP0P6, TENT4B, ZBTB16, PMP22, PLPP1, BCL6, DEPTOR, MCU, PRKD1, PGK1, WHRN, GTF2H2, TCF25, ZFP36L2, SCD,
ANAPC16, CDKN1C, PMVK, HSP90AA1, CHORDC1, HSPA1B, NEGR1, ARHGEF12, TMBIM6, TPT1P8, LPGAT1, PEBP1, HIBCH, DNAJC1, DDX5, TARS1, DDX6, SLC24A2, SPATA22, MAP1A, GRAMD2B, OTUD7A, MT-ND2, GNAS, RPL28,
FMO5, FAM13C, RBFOX1, RPLP0, CUEDC1, GAPDH, BHLHE41, PREX1, USP6, MEIS1, PPP2R2B, ZBTB38, EIF1, HNRNPA2B1, CELF2, SRRM2, PDE1C, HNRNPA3, COL4A5, ABCA6, ATF4, TMSB4X, AGMO, XYLT1, NEK3,
KLF6, YARS1, SHROOM4, TRIO, JUNB, RPSA, RPS2, PROX1, HSP90AB3P, CNTNAP2, ATF3, SUGT1, PIM3, RPL37A, PMP2, RNF220, P4HA2, IRS2, SOS1, EEF2, CARS1, STIP1, BTG2, GPBP1, PLCXD1,
IL6ST, DNAJB2, PPP6R3, LHFPL2, MEF2A, EIF4A2, ABTB2, PRR5L, PLEKHG1, TF, MYO5A, UTP23, NOP58, NAMPT, TMEM135, CERCAM, TAOK3, SPATS2L, LAMA2, REPS2, MT-ATP6, CCT4, ATG4B, SLC22A15, CCT5,
SQSTM1, MXD1, ARID5B, HSPB1, UBC, KCNIP4, OR7C2, CAMK2D, PDE4D, TRIM26, ZDHHC9, H2AC4, CCDC200, EEF1A1P5, ENOX2, MRPL18, SLC7A14, NALCN, SPATA6, YPEL3, LPAR1, SNX19, FGFR2, JDP2, SLC38A2,
APLP1, KIF19, PABPC3, NKAIN2, ZFAND5, ABHD3, PLAAT3, RPL7, HNRNPF, PBX1, DDIT4, ZNF189, MT-ND4, UBL3, RPSA2, ABHD17B, YY1, KIAA1755, SLC5A11, NUFIP2, ANKRD12, SUN2, FGFR1, PFKFB3, PABPC1,
SAMD4B, GIPC2, TUBB4A, CD9, ZCCHC2, TSC22D2, MEIS2, PLCL1, NT5DC1, LRMDA, RYR2, SKIC8, SELENOW, HSPA1A, ACTN2, RAPGEF5, ST13, PPP2CB, LRRC63, RAB30, RAPGEF1, CSNK1A1, CLU, TRA2B, TLE4,
TUBA1A, SMARCA2, SLC27A1, HSPH1, RPL32, CCT6A, ARHGAP24, CRYL1, GXYLT2, YWHAG, TPPP, TMEFF2, TMPRSS5, PDE1A, P4HA1, PNISR, SNAP23, SLC13A3, DPH6, IQCJ-SCHIP1, STAT3, MT-CO1, NUDT9, GRIA3, RELN,
MTMR7, SERF2, PDZD2, MAPK10, HSPA8, HYDIN, KALRN, NDE1, MACROD2, REEP1, TCP1, MT-ND3, RORA, SLC6A1, AFMID, MT-CYB, ADAM17, HIVEP2, HSP90AB1, ELL2, PDXK, RPL8, HEY2, FTL, DLC1,
CAMK2N1, BAG3, CAST, EML1, ITPRID2, BIN1, H3-3A, HSPA4L, KANSL1L, PLPP3, YWHAQ, GRM7, ZFP36, RANGAP1, KAT6A, PTMA, MT-ND5, MOBP, PPFIBP2, PRKN, OR7C1, RHOBTB3, TUBA1B, ZNF24, IGF1R,
CCDC59, DPP10, RPS9, ZNF106, MTCH1, SRGAP2, MT-ND1, GLDN, PIGH, KHDRBS1, CALM1, PPM1K, HSP90AA4P, TECPR2, AHSA1, UBE2B, MAT2A, PCGF5, SHMT1, IKZF2, QDPR, MYH11, ST13P4, ARSI, MRPS6,
SNX9, UNC5C, PAPOLA, SEMA6A, RPL13, DPYD, APLP2, PLA2G4C, PTN, CPNE2, HSPA4, PTPN13, RPL19, ARHGAP15, MAGI1, OSBPL8, COPA, NTM, WAC, UBR2, RPL30, ACTB, ZNF609, FHIT, H2AC8,
MIDN, ALKBH5, FSTL5, ZFYVE16, EEPD1, CRYAB, NAA16, RPL3, ARHGAP12, DNAJB1, HTATIP2, FTH1, CD63, MID1IP1, EFCAB7, CRYBG3, ELAPOR2, PPP1R15A, GTF2H2C, OLR1, SLC25A48, ARRDC3, HSPD1, CCT3, HSPA9,
ABCA9, CBR1, RACK1, RAD51B, ITGB3BP, ANP32CP, HMGB1, EIF5, OGA, ELF2, DHFR2, LGR5, RALGDS, DYNLL1, KIF5B, HNRNPU, LCORL, ENO4, SORBS1, CYREN, TCEAL9, PRDX1, RPL13A, NAV2, TCF12,
PDE4DIP, SOD1, RPL18, SPP1, RORB, MFSD6, CDKL1, RPS19, PTGES3, EEF1A1, ARHGAP5, XXYLT1, ASNS, CPEB4, DHFR, MAPT, PHC2, CORO1C, RPLP1, MAP2K4, SVIP, H3-5, CLK1, TTLL11, RASA3,
ANKUB1, MT-ND4L, MORF4L2, JUND, CCNI, PPID, BNIP3L, CTNND2, GADD45B, GREB1L, SLC11A1, LRRN1, ELOVL5, CKB, RPL37AP8, PLOD3, TBCD, MIB1, RRAGD, RALY, CWF19L2, TMEM87A, RPS23, RAB21, ZNF281,
DOCK3, NRXN3, CSRNP3, TAF7, PCBP1, PALM2AKAP2, ST3GAL1, RASGRF2, UBB, CREBRF, RUNX2, EIF4G2, TRIM2, CERS6, ZFAND2A, RASGEF1B, PI16, LANCL1, KCTD8, AZIN1, MT-CO3, DNAJB6, MORF4L1, SERPINH1, SLC3A2,
ACTG1, SFMBT2, SPRED1, FBXO11, MT-CO2, TANC1, AFF3, OPALIN, ADAM9, RPS27A, GRID2, ST13P5, CDKN1B, ARRB1, SORL1, PSAP, ATP2C1, LRRTM3, COL18A1, AGPAT4, NR4A1, SLAIN1, LRRTM4, DNAJA4, KATNIP,
RPS15, TPT1, FKBP4, PDS5B, ASAP1, CNTN2, CCDC88A, PLEKHH1, ZKSCAN1, UBQLN1, TOP1, AK5, ELAVL3, B4GALT5, UBE2D3, MORC3, SLC26A3, RPL11, STK39, TTLL7, MBP, USP9X, APOE, LSAMP, HS3ST5,
SARAF, CNTNAP4, KIF1A, GLUL, SIRT2, ATP11A, SIAH2, FNDC3B, IRF2BP2, INPP4B, XPO1, PRKCA, TXNRD1, DYRK1A, CNDP1, PDS5A, LINGO1, PLCG2, RHOQ, GTF2H2C_2, FRK, SLC7A5, SAT1, ADAM19, CDH11,
SLIT2, MBOAT2, POLR2F, CHD1, APOLD1
